Organism: Danio rerio
Source: FishEnrichr library GO Biological Process GeneRIF Predicted zscore
Set type: genes predicted for the term from their co-expression with genes already linked to it

Genes (62):
arxa, ascl1a, ascl1b, atp2a1, barx1, boc, cdh2, cdon, col18a1a, col2a1b, col4a5, col4a6, dbx1b, dla, dlx1a, dlx2a, dlx4b, dlx5a, ebf2, elavl4, en2a, epha4a, evx2, ewsr1a, fgfr2,
fus, gbx2, gsk3ba, hmx1, hoxd4a, irx4a, isl1a, isl2a, mab21l1, maptb, mdka, meis1b, mylpfa, nkx6-2, notch3, nr2f1a, nr2f2, ntn1b, otpa, otpb, otx2b, pax6a, pitx3, ptmaa, ptmab,
s1pr1, shox, six3b, slc1a2b, slc6a5, sp9, tbx2a, tet3, tfap2a, tnnt3a, tox, vsx1

Gene set: early neuron differentiation in forebrain (GO:0021862)
